TOC-TIC supercomplex I
Arabidopsis thaliana, Gene Ontology annotations

The protein transport macromolecular complex of the chloroplast membrane that interacts with the precursor proteins and contains components of both the outer membrane and inner membrane complexes containing at least Toc75, Toc159, Toc34 and Tic110.

Identifier: GO:0061927
Parent terms: is a protein-containing complex; part of chloroplast
Aspect: cellular component
Evidence codes: IBA biological aspect of ancestor; IDA direct assay

Genes annotated directly (3):
- TIC110 (translocon at the inner envelope membrane of chloroplasts 110): part of, IDA PMID:28745032; IBA
- TOC159 (translocon at the outer envelope membrane of chloroplasts 159): part of, IDA PMID:28745032
- TOC75-III (translocon at the outer envelope membrane of chloroplasts 75-III): part of, IDA PMID:28745032
